# ubiquitin-dependent protein catabolic process via the multivesicular body sorting pathway (GO:0043162)

Organism: Saccharomyces cerevisiae
Source: YeastEnrichr library GO Biological Process 2018
Set type: genes annotated to a Gene Ontology biological process

Genes (33):
- BRO1 (Bro1p)
- COS1 (Cos1p)
- COS10 (Cos10p)
- COS12 (Cos12p)
- COS2 (Cos2p)
- COS3 (Cos3p)
- COS4 (Cos4p)
- COS5 (Cos5p)
- COS6 (Cos6p)
- COS7 (Cos7p)
- COS8 (Cos8p)
- COS9 (Cos9p)
- DID4 (ESCRT-III subunit protein DID4)
- DOA4 (ubiquitin-specific protease DOA4)
- EAR1 (Ear1p)
- GGA1 (ubiquitin-binding protein)
- GGA2 (phosphatidylinositol 4-phosphate-binding protein)
- RSP5 (NEDD4 family E3 ubiquitin-protein ligase)
- SNF7 (ESCRT-III subunit protein SNF7)
- SNF8 (ESCRT-II subunit protein SNF8)
- SRN2 (ESCRT-I subunit protein SRN2)
- SSH4 (Ssh4p)
- STP22 (ubiquitin-binding ESCRT-I subunit protein STP22)
- TRE1 (Tre1p)
- TRE2 (putative zinc metalloprotease)
- TUL1 (ubiquitin-protein ligase TUL1)
- UBC4 (E2 ubiquitin-conjugating protein UBC4)
- UBP2 (ubiquitin-specific protease UBP2)
- VPS20 (ESCRT-III subunit protein VPS20)
- VPS24 (ESCRT-III subunit protein VPS24)
- VPS25 (ESCRT-II subunit protein VPS25)
- VPS28 (ESCRT-I subunit protein VPS28)
- VPS36 (ESCRT-II subunit protein VPS36)
